Organism: Dictyostelium discoideum
Source: Gene Ontology annotations
Aspect: molecular function
Evidence codes: IEA electronic annotation

Genes annotated directly (1):
- DDB_G0275001 (hypothetical protein): enables, IEA

GO term: ITPase activity
Catalysis of the reaction: ITP + H2O = IDP + H+ + phosphate.
Identifier: GO:0103023
Parent terms: is a ribonucleoside triphosphate phosphatase activity
